NFKB2 human tf ARCHS4 coexpression
Homo sapiens, Enrichr library ARCHS4 TFs Coexp

Set type: genes whose expression correlates most with the named gene across public RNA-seq samples
Resource: http://amp.pharm.mssm.edu/archs4

Genes (299):
ABCD1, ABTB2, ACOD1, ADAM8, ADGRE1, ADGRE2, ADORA2A, ADPRH, AMPD3, ANAPC2, AP5B1, AP5Z1, ARAP1, ARHGAP30, ARHGAP31, ARHGAP4, ARHGDIA, ARHGEF2, ARID5A, ATP13A1, BATF, BATF2, BAX, BCL2A1, BCL3,
C1QA, C1QC, C3AR1, C5AR1, CCL3L3, CCR5, CCRL2, CD274, CD4, CD40, CD48, CD68, CD80, CD83, CD86, CEBPB, CH507-9B2.1, CHMP4B, CLASRP, CLCN7, COXFA4L3, CRTC2, CSK, CSRNP1, CTSZ,
CXCL3, CXCL8, CYBA, CYTH1, CYTH4, DHX58, DNM2, DOT1L, DPP7, DRAM1, DTX2, DUSP2, DUSP5, EBI3, EFHD2, EHBP1L1, EHD1, EHD4, ELL, EMILIN2, EML3, EPOP, ETV3L, FBRS, FCGR2B,
FCGRT, FERMT3, FFAR3, FLVCR2, FMNL1, FNBP1, FOLR2, FOSL2, FTH1, FURIN, GAA, GADD45B, GAK, GBP2, GMIP, GNAI2, GNB2, GPR132, GPR84, GPSM3, GRAMD1A, GRB2, GRINA, GRK2, GRN,
HAPLN3, HCK, HCLS1, HDAC10, HELZ2, HLA-A, HLA-B, HLA-DRB1, HLX, ICAM1, IER3, IFI30, IFIH1, IFNGR2, IL10, IL10RA, IL15RA, IL1B, IL1RN, IL27, IL4I1, IL4R, INSIG1, IRAK2, IRF4,
IRF5, IRF7, ISG20, ISY1-RAB43, ITGAX, ITGB2, KCNN4, KDM6B, KHNYN, KLF13, KMO, LAMP1, LAP3, LAPTM5, LCP1, LCP2, LGALS9, LILRB1, LILRB2, LILRB3, LILRB4, LITAF, LYN, MAN2B1, MAP2K3,
MAP3K11, MAPKAPK2, MED15, METRNL, MGAT1, MKNK2, MLLT6, MMP19, MOB3A, MOB3C, MOGS, MSC, MX2, MYO1G, MYO9B, N4BP1, NCF1, NCF1C, NCF2, NEURL3, NFKB1, NFKBIE, NINJ1, NIPAL4, NOD2,
OAS2, OAS3, OASL, OGFR, OSCAR, PARP10, PARP12, PFKFB3, PIK3AP1, PIK3R5, PILRA, PIM3, PLAUR, PLEK, PLEKHM2, PLEKHO1, PLEKHO2, PLK3, PML, PNPLA6, PPAN-P2RY11, PPIF, PPP1R12C, PPP1R18, PPP1R9B,
PPP6R1, PRKCD, PSAP, PTGS2, PTK2B, PTPN1, PTPN6, RAB35, RAPGEF1, RASSF5, RELA, RELB, RELT, REXO1, RFTN1, RHBDF2, RHOG, RNASE1, RNF19B, RPS6KA1, RUNX3, SAMSN1, SBNO2, SDF4, SEMA4A,
SEPTIN9, SERPINB2, SH3BP1, SIGLEC1, SIGLEC9, SIRPA, SLAMF7, SLC15A3, SLC2A6, SLC43A2, SLC43A3, SNX8, SOCS1, SOCS3, SOD2, SPHK1, SPI1, SQOR, SRC, STAT5A, STAT6, STK40, STX11, STXBP2, SUPT6H,
SZRD1, TAP1, TAP2, TCIRG1, TFE3, TFEB, TGFB1, THEMIS2, TICAM1, TLR2, TMEM259, TNF, TNFAIP2, TNFAIP3, TNFAIP6, TNFAIP8, TNFRSF14, TNFRSF1B, TNFRSF4, TNFRSF8, TNFSF9, TNIP2, TNIP3, TOM1, TRAF1,
TRAF3, TRIM25, TRIP10, TRPM2, TSPAN33, TYK2, TYMP, TYROBP, UBALD2, UBE2Z, UNC93B1, UPF1, USF2, VASP, VAV1, XAB2, XXBAC-BPG246D15.9, ZBTB7B, ZC3H12A, ZMIZ2, ZNF316, ZNF710, ZNF865, ZNFX1
